microRNA set: negative regulation of myoblast proliferation (GO:2000818)
Species: Mus musculus
Database: miEAA, GO Annotations mature

microRNAs (3):
- mmu-miR-133b-3p
- mmu-miR-1a-3p
- mmu-miR-133a-3p
